Organism: Homo sapiens
Source: miEAA, miRWalk GO mature

microRNAs (95):
hsa-let-7a-5p, hsa-let-7b-5p, hsa-let-7c-5p, hsa-let-7d-5p, hsa-let-7f-5p, hsa-let-7g-5p, hsa-let-7i-5p, hsa-miR-1-3p, hsa-miR-100-5p, hsa-miR-101-3p, hsa-miR-103a-3p, hsa-miR-106b-3p, hsa-miR-107, hsa-miR-122-5p, hsa-miR-1229-3p, hsa-miR-124-3p, hsa-miR-125a-5p, hsa-miR-125b-5p, hsa-miR-128-3p, hsa-miR-132-3p, hsa-miR-137-3p, hsa-miR-138-5p, hsa-miR-141-3p, hsa-miR-143-3p, hsa-miR-145-5p,
hsa-miR-146a-5p, hsa-miR-146b-3p, hsa-miR-146b-5p, hsa-miR-148b-3p, hsa-miR-149-5p, hsa-miR-150-5p, hsa-miR-155-5p, hsa-miR-15a-5p, hsa-miR-16-5p, hsa-miR-17-3p, hsa-miR-17-5p, hsa-miR-181a-5p, hsa-miR-18a-5p, hsa-miR-1908-5p, hsa-miR-192-5p, hsa-miR-193b-3p, hsa-miR-194-5p, hsa-miR-196a-5p, hsa-miR-199a-5p, hsa-miR-199b-5p, hsa-miR-19a-3p, hsa-miR-200a-3p, hsa-miR-200b-3p, hsa-miR-200c-3p, hsa-miR-203a-3p,
hsa-miR-204-5p, hsa-miR-206, hsa-miR-20a-5p, hsa-miR-20b-5p, hsa-miR-21-5p, hsa-miR-215-5p, hsa-miR-224-5p, hsa-miR-23a-3p, hsa-miR-23b-3p, hsa-miR-24-2-5p, hsa-miR-26a-5p, hsa-miR-26b-5p, hsa-miR-27a-3p, hsa-miR-296-3p, hsa-miR-29c-3p, hsa-miR-30a-5p, hsa-miR-30b-5p, hsa-miR-320a-3p, hsa-miR-324-3p, hsa-miR-335-5p, hsa-miR-33a-5p, hsa-miR-342-3p, hsa-miR-34a-5p, hsa-miR-34c-5p, hsa-miR-365a-3p,
hsa-miR-375-3p, hsa-miR-378a-3p, hsa-miR-3934-5p, hsa-miR-424-5p, hsa-miR-429, hsa-miR-484, hsa-miR-505-3p, hsa-miR-519c-3p, hsa-miR-615-3p, hsa-miR-652-3p, hsa-miR-7-5p, hsa-miR-744-5p, hsa-miR-877-3p, hsa-miR-877-5p, hsa-miR-9-5p, hsa-miR-92a-3p, hsa-miR-93-3p, hsa-miR-93-5p, hsa-miR-98-5p, hsa-miR-99a-5p

microRNA set: GO0048661 positive regulation of smooth muscle cell proliferation
